# Rickets

Organism: Homo sapiens
Source: DisGeNET, curated associations
Class: Disease or Syndrome

Associated genes (4):
- CYP27B1 (cytochrome P450 family 27 subfamily B member 1): score 0.70; CTD; 1 papers
- VDR (vitamin D receptor): score 0.70; CTD; 3 papers
- PTH (parathyroid hormone): score 0.40; CTD; 1 papers
- PTH1R (parathyroid hormone 1 receptor): score 0.30; CTD; 1 papers

UMLS: C0035579
